Gene set: FBXO2
Species: Homo sapiens
Database: Enrichr library BioPlex 2017
Set type: proteins that physically interact with the named protein or belong to its complex
Resource: http://bioplex.hms.harvard.edu/

Genes (21):
AZU1 RNASET2 SLAMF7 SERPINA5 TMPRSS11B ALCAM ADAM33 ASIC4 NTM AMIGO3 BOC ERO1B CBLN4 ST6GALNAC5 NECTIN3 BCHE CHST12 CBLIF OPCML GDF9 VASN
